Gene list: Uterine_cervix (part 4 of 4)
Species: Homo sapiens
Database: Enrichr library Jensen TISSUES
Set type: genes or proteins expressed in a tissue or cell type
Resource: http://tissues.jensenlab.org/

Genes, continued:
SERPINF2 SERPING1 SERPINH1 SERPINI1 SERTAD2 SERTAD4 SESN2 SESN3 SET SETBP1 SETD1A SETD2 SETD3 SETD4 SETD5 SETD6 SETD7 SETD9 SETDB1 SETDB2 SEZ6 SEZ6L2 SF1 SF3A1 SF3A2
SF3A3 SF3B1 SF3B2 SF3B3 SF3B4 SF3B5 SF3B6 SFMBT1 SFN SFPQ SFRP1 SFRP4 SFRP5 SFSWAP SFT2D1 SFT2D2 SFTPA1 SFTPA2 SFTPB SFTPC SFXN1 SFXN2 SFXN4 SFXN5 SGCA
SGCG SGCZ SGF29 SGK1 SGMS1 SGMS2 SGO1 SGO2 SGPL1 SGPP1 SGSH SGSM1 SGSM2 SGSM3 SGTA SH2B2 SH2D1B SH2D3A SH2D3C SH2D4A SH2D4B SH2D5 SH3BGR SH3BGRL SH3BGRL2
SH3BP2 SH3BP4 SH3BP5 SH3BP5L SH3D19 SH3GL1 SH3GL2 SH3GLB1 SH3GLB2 SH3KBP1 SH3PXD2A SH3PXD2B SH3RF2 SH3RF3 SH3TC1 SH3TC2 SH3YL1 SHANK1 SHANK2 SHANK3 SHARPIN SHB SHC1 SHC2 SHC3
SHCBP1 SHE SHFL SHH SHISA5 SHISA6 SHISA7 SHISAL1 SHKBP1 SHLD1 SHLD2 SHMT1 SHMT2 SHOC2 SHPRH SHQ1 SHROOM1 SHROOM2 SHROOM3 SHROOM4 SHTN1 SIAE SIAH1 SIDT1 SIDT2
SIGIRR SIGLEC11 SIGLEC5 SIGLEC8 SIGLEC9 SIGLECL1 SIGMAR1 SIK1 SIK2 SIK3 SIKE1 SIL1 SIM1 SIM2 SIN3A SIN3B SIPA1L1 SIPA1L2 SIPA1L3 SIRAL1 SIRPA SIRPB2 SIRT1 SIRT3 SIRT4
SIRT5 SIRT7 SIX1 SIX2 SIX4 SIX6 SKA1 SKA2 SKA3 SKAP1 SKAP2 SKI SKIC3 SKIC8 SKIDA1 SKIL SKOR1 SKOR2 SKP1 SKP2 SLAIN1 SLAIN2 SLAMF9 SLBP SLC10A3
SLC10A6 SLC10A7 SLC11A1 SLC11A2 SLC12A2 SLC12A3 SLC12A4 SLC12A6 SLC12A7 SLC12A8 SLC13A1 SLC13A3 SLC13A4 SLC13A5 SLC14A1 SLC14A2 SLC15A1 SLC15A3 SLC15A4 SLC15A5 SLC16A12 SLC16A14 SLC16A3 SLC16A4 SLC16A6
SLC16A9 SLC17A3 SLC17A4 SLC17A5 SLC17A6 SLC17A7 SLC17A9 SLC18A2 SLC18B1 SLC19A3 SLC1A1 SLC1A4 SLC1A5 SLC20A1 SLC22A1 SLC22A11 SLC22A14 SLC22A16 SLC22A17 SLC22A2 SLC22A23 SLC22A24 SLC22A25 SLC22A3 SLC23A2
SLC23A3 SLC24A1 SLC24A2 SLC24A3 SLC25A1 SLC25A10 SLC25A11 SLC25A12 SLC25A17 SLC25A21 SLC25A22 SLC25A24 SLC25A26 SLC25A27 SLC25A3 SLC25A30 SLC25A31 SLC25A32 SLC25A37 SLC25A38 SLC25A39 SLC25A42 SLC25A5 SLC25A53 SLC25A6
SLC26A1 SLC26A11 SLC26A6 SLC26A8 SLC27A2 SLC27A3 SLC27A4 SLC27A6 SLC28A2 SLC28A3 SLC29A1 SLC29A2 SLC29A3 SLC2A1 SLC2A10 SLC2A2 SLC2A3 SLC2A5 SLC2A6 SLC30A1 SLC30A2 SLC30A5 SLC30A6 SLC30A7 SLC30A9
SLC31A2 SLC32A1 SLC33A1 SLC34A1 SLC34A2 SLC35A2 SLC35A3 SLC35A4 SLC35B3 SLC35B4 SLC35D2 SLC35D3 SLC35E2B SLC35F2 SLC35F3 SLC35F4 SLC35F5 SLC35F6 SLC35H1 SLC36A1 SLC36A4 SLC37A1 SLC37A2 SLC37A3 SLC38A1
SLC38A10 SLC38A11 SLC38A12 SLC38A2 SLC38A4 SLC38A5 SLC38A7 SLC39A1 SLC39A10 SLC39A13 SLC39A14 SLC39A2 SLC39A3 SLC39A5 SLC39A6 SLC39A8 SLC39A9 SLC3A2 SLC41A1 SLC41A3 SLC43A1 SLC43A2 SLC43A3 SLC44A2 SLC44A5
SLC46A1 SLC46A2 SLC46A3 SLC4A1 SLC4A11 SLC4A1AP SLC4A2 SLC4A4 SLC4A5 SLC4A7 SLC4A8 SLC4A9 SLC50A1 SLC51A SLC51B SLC52A1 SLC52A3 SLC5A10 SLC5A11 SLC5A3 SLC5A5 SLC5A7 SLC5A9 SLC60A2 SLC61A1
SLC66A1LP SLC66A2 SLC67A2 SLC68A1 SLC6A1 SLC6A11 SLC6A13 SLC6A14 SLC6A15 SLC6A20 SLC6A3 SLC6A5 SLC6A6 SLC6A7 SLC6A8 SLC75A1 SLC7A1 SLC7A10 SLC7A2 SLC7A3 SLC7A4 SLC7A5 SLC7A6OS SLC8A1 SLC8A3
SLC8B1 SLC9A1 SLC9A2 SLC9A5 SLC9A6 SLC9A7 SLC9A8 SLC9A9 SLC9B1 SLC9B2 SLC9C2 SLC9D1 SLCO5A1 SLCO6A1 SLF1 SLF2 SLFN11 SLFN12L SLFN14 SLFN5 SLIRP SLIT2 SLIT3 SLITRK2 SLITRK3
SLITRK4 SLITRK5 SLITRK6 SLMAP SLPI SLTM SLU7 SLURP1 SLX1B SLX4 SLX4IP SLX9 SMAD1 SMAD2 SMAD3 SMAD4 SMAD5 SMAD7 SMAD9 SMAGP SMAP1 SMAP2 SMARCA2 SMARCA4 SMARCA5
SMARCAD1 SMARCB1 SMARCC1 SMARCC2 SMARCD1 SMARCE1 SMC1A SMC3 SMC4 SMC5 SMC6 SMCO2 SMCO3 SMCO4 SMCR8 SMDT1 SMG1 SMG6 SMG7 SMG8 SMG9 SMIM14 SMIM19 SMIM2 SMIM20
SMIM23 SMIM24 SMIM29 SMIM7 SMIM8 SMN2 SMOC1 SMOX SMPD1 SMPD2 SMPD3 SMPD4 SMPDL3A SMPDL3B SMS SMTN SMTNL1 SMTNL2 SMYD2 SMYD3 SMYD4 SMYD5 SNAI1 SNAI2 SNAI3
SNAP23 SNAP29 SNAP47 SNAP91 SNAPC4 SNAPC5 SNAPIN SNCAIP SND1 SNED1 SNF8 SNIP1 SNN SNORC SNRNP200 SNRNP25 SNRNP27 SNRNP35 SNRNP40 SNRNP48 SNRNP70 SNRPA SNRPA1 SNRPB SNRPC
SNRPD1 SNRPD2 SNRPD3 SNRPG SNTA1 SNU13 SNUPN SNW1 SNX1 SNX10 SNX11 SNX12 SNX14 SNX15 SNX16 SNX17 SNX18 SNX21 SNX22 SNX25 SNX29 SNX3 SNX30 SNX31 SNX32
SNX33 SNX5 SNX6 SNX7 SNX8 SNX9 SOAT1 SOAT2 SOBP SOCS1 SOCS2 SOCS3 SOCS4 SOCS5 SOCS6 SOD1 SOD2 SOD3 SON SORBS1 SORBS2 SORCS1 SORCS3 SORD SORL1
SORT1 SOS1 SOS2 SOST SOWAHA SOWAHB SOWAHC SOWAHD SOX11 SOX15 SOX17 SOX2 SOX4 SOX6 SOX7 SOX8 SOX9 SP1 SP100 SP110 SP140 SP2 SP3 SP4 SP6
SP9 SPA17 SPACA9 SPAG1 SPAG16 SPAG17 SPAG4 SPAG5 SPAG6 SPAG7 SPAG9 SPANXB1 SPANXC SPANXD SPANXN4 SPARC SPARCL1 SPART SPAST SPATA12 SPATA2 SPATA20 SPATA21 SPATA24 SPATA25
SPATA2L SPATA31D1 SPATA31F1 SPATA31G1 SPATA31J1 SPATA32 SPATA33 SPATA45 SPATA6 SPATA9 SPATC1 SPATC1L SPATS2 SPATS2L SPC24 SPC25 SPCS1 SPCS2 SPCS3 SPDL1 SPDYC SPDYE1 SPDYE2 SPDYE4 SPECC1
SPEF1 SPEG SPEN SPG11 SPG21 SPHK1 SPHKAP SPIC SPICE1 SPIDR SPIN1 SPIN2A SPIN2B SPIN3 SPINDOC SPINK2 SPINK5 SPINK6 SPINK7 SPINK8 SPINK9 SPINT1 SPIRE1 SPIRE2 SPMAP1
SPMIP10 SPMIP3 SPMIP6 SPMIP8 SPMIP9 SPN SPNS1 SPOCK1 SPOCK2 SPON2 SPOPL SPP1 SPPL2A SPR SPRED1 SPRING1 SPRR1A SPRR3 SPRR4 SPRY1 SPRY2 SPRY4 SPRYD3 SPRYD7 SPSB1
SPTA1 SPTAN1 SPTBN1 SPTBN2 SPTLC1 SPTLC3 SPTY2D1 SPX SQLE SQOR SQSTM1 SRA1 SRARP SRBD1 SRC SRCAP SRCIN1 SRD5A1 SREBF1 SREBF2 SREK1 SREK1IP1 SRF SRFBP1 SRGAP2
SRGAP3 SRM SRMS SRP19 SRP54 SRP68 SRP72 SRP9 SRPK1 SRPK2 SRPK3 SRPRA SRPRB SRPX2 SRR SRRD SRRM1 SRRM2 SRRM3 SRRM5 SRRT SRSF1 SRSF10 SRSF11 SRSF2
SRSF3 SRSF4 SRSF5 SRSF6 SRSF7 SRSF9 SS18 SS18L1 SS18L2 SSB SSBP1 SSBP2 SSBP3-AS1 SSC5D SSH1 SSH2 SSH3 SSMEM1 SSR1 SSR3 SSR4 SSRP1 SSTR1 SSTR2 SSTR3
SSX1 SSX2 SSX2B SSX2IP SSX3 SSX4 SSX5 ST13 ST18 ST3GAL2 ST3GAL3 ST3GAL4 ST3GAL6 ST6GALNAC1 ST6GALNAC4 ST7 ST7-OT4 ST8SIA1 ST8SIA4 ST8SIA5 ST8SIA6 STAB1 STAB2 STAC STAC2
STAG1 STAG2 STAG3 STAM STAM2 STAMBP STAP1 STAP2 STAR STARD10 STARD13 STARD3 STARD3NL STARD4 STARD5 STARD6 STARD7 STARD8 STARD9 STAT2 STAT3 STAT5A STAT5B STAT6 STAU1
STAU2 STC1 STC2 STEAP1 STEAP2 STEAP3 STEEP1 STIM1 STIM2 STING1 STIP1 STK10 STK11 STK11IP STK16 STK17A STK17B STK26 STK32A STK32B STK32C STK33 STK35 STK36 STK38
STK38L STK39 STK4 STK40 STMN1 STMN4 STN1 STOM STOML1 STOML2 STOML3 STON2 STOX1 STPG4 STRA13 STRA6 STRADB STRAP STRC STRIP1 STRN STRN3 STT3B STUB1 STX10
STX11 STX12 STX16 STX17 STX18 STX19 STX2 STX3 STX4 STX5 STX6 STX7 STX8 STXBP4 STXBP5 STXBP6 STYX STYXL1 STYXL2 SUB1 SUCLA2 SUCLG1 SUCLG2 SUCO SUDS3
SUFU SUGCT SUGP1 SUGP2 SULF1 SULF2 SULT1A1 SULT1A2 SULT1A4 SULT1C2 SULT1C3 SULT1E1 SULT2A1 SULT2B1 SUMF2 SUMO1 SUMO2 SUMO3 SUMO4 SUN2 SUOX SUPT16H SUPT20H SUPT3H SUPT4H1
SUPT5H SUPT6H SUPT7L SUPV3L1 SURF1 SURF2 SURF4 SURF6 SUSD1 SUSD2 SUSD3 SUSD4 SUSD5 SUSD6 SV2B SV2C SVBP SVEP1 SVIL SVIP SVOPL SWAP70 SWI5 SWSAP1 SWT1
SYAP1 SYBU SYCE3 SYCP2L SYCP3 SYDE1 SYDE2 SYF2 SYK SYMPK SYNC SYNCRIP SYNDIG1L SYNE1 SYNE2 SYNGR1 SYNGR2 SYNGR4 SYNJ1 SYNJ2 SYNPO SYNPO2 SYNRG SYPL1 SYPL2
SYT10 SYT11 SYT12 SYT14 SYT15 SYT16 SYT17 SYT2 SYT4 SYT5 SYT6 SYT8 SYT9 SYTL1 SYTL2 SYTL3 SYTL4 SYTL5 SYVN1 SZRD1 TAAR1 TAB1 TAB3 TAC1 TACC1
TACC2 TACC3 TACO1 TACSTD2 TADA1 TADA2B TADA3 TAF1 TAF10 TAF12 TAF13 TAF15 TAF1A TAF1D TAF4 TAF5 TAF6 TAF6L TAF7 TAF8 TAF9B TAFA2 TAFA3 TAFA5 TAFAZZIN
TAGAP TAGLN2 TALDO1 TAMALIN TAMM41 TANC2 TANGO2 TANGO6 TANK TAOK1 TAOK2 TAOK3 TAP1 TAPBP TAPBPL TAPT1 TARBP1 TARBP2 TARDBP TARS1 TARS2 TAS1R1 TASL TASOR TASOR2
TASP1 TATDN1 TATDN2 TATDN3 TAX1BP1 TAX1BP3 TBATA TBC1D1 TBC1D12 TBC1D13 TBC1D14 TBC1D15 TBC1D16 TBC1D19 TBC1D20 TBC1D21 TBC1D22A TBC1D22B TBC1D23 TBC1D24 TBC1D25 TBC1D26 TBC1D2B TBC1D3 TBC1D30
TBC1D32 TBC1D3B TBC1D3C TBC1D3F TBC1D3H TBC1D4 TBC1D5 TBC1D8B TBC1D9 TBC1D9B TBCA TBCB TBCC TBCE TBCEL TBCK TBK1 TBKBP1 TBL1X TBL1XR1 TBL1Y TBL3 TBP TBPL2 TBX10
TBX18 TBX19 TBX2 TBX21 TBX4 TC2N TCAF2 TCEA1 TCEA2 TCEA3 TCEAL1 TCEAL2 TCEAL7 TCEAL9 TCERG1 TCF12 TCF20 TCF21 TCF25 TCF3 TCF4 TCF7L2 TCFL5 TCHH TCHP
TCIRG1 TCN1 TCN2 TCOF1 TCP1 TCP10L2 TCP11L1 TCP11L2 TCTA TCTN1 TCTN2 TDG TDO2 TDP2 TDRD1 TDRD10 TDRD12 TDRD15 TDRD3 TDRD5 TDRD7 TDRD9 TDRKH TDRP TEAD4
TECPR1 TECPR2 TECR TEDC1 TEDC2 TEK TEKT2 TEKT4 TEKT5 TEKTIP1 TEKTL1 TELO2 TENM1 TENM2 TENM3 TENT4A TENT4B TENT5A TENT5D TEP1 TERB1 TERB2 TERF2 TERF2IP TES
TESC TESK2 TESMIN TESPA1 TET1 TET2 TET3 TEX13B TEX14 TEX22 TEX26 TEX264 TEX29 TEX35 TEX9 TF TFAM TFAP2A TFAP2B TFAP2C TFAP2D TFAP4 TFB1M TFB2M TFDP1
TFDP2 TFE3 TFEC TFG TFIP11 TFPI TFPT TFR2 TFRC TGDS TGFA TGFB1I1 TGFB3 TGFBI TGFBR1 TGFBR3 TGIF1 TGIF2LY TGM1 TGM2 TGM5 TGM6 TGOLN2 TGS1 THADA
THAP10 THAP11 THAP12 THAP2 THAP5 THAP7 THAP9 THBD THBS1 THBS2 THEM4 THEM6 THEMIS2 THG1L THOC1 THOC2 THOC3 THOC6 THOC7 THOP1 THRA THRAP3 THRB THRSP THSD1
THSD4 THSD7B THUMPD1 THUMPD2 THUMPD3 THYN1 TIAM1 TIAM2 TICAM1 TIFA TIGAR TIGD1 TIGD3 TIGD4 TIGD6 TIGD7 TIMCC TIMM10 TIMM10B TIMM13 TIMM17A TIMM17B TIMM21 TIMM23B TIMM29
TIMM44 TIMM50 TIMM8A TIMM8B TIMM9 TIMMDC1 TIMP1 TIMP2 TIMP3 TIMP4 TINAG TIPARP TIPE3 TIPIN TIPRL TJAP1 TJP1 TJP2 TJP3 TK1 TK2 TKT TKTL2 TLCD1 TLCD2
TLCD3B TLDC2 TLE1 TLE3 TLE5 TLK1 TLN1 TLN2 TLR3 TLR4 TLR5 TLR8 TLR9 TLX3 TM2D1 TM2D2 TM2D3 TM4SF1 TM6SF1 TM7SF3 TM9SF1 TM9SF2 TM9SF3 TM9SF4 TMA16
TMA7 TMBIM1 TMBIM6 TMC1 TMC2 TMC3 TMC5 TMC6 TMC7 TMC8 TMCC1 TMCC3 TMCO6 TMED1 TMED10 TMED2 TMED3 TMED4 TMED5 TMED6 TMED8 TMED9 TMEFF2 TMEM106C TMEM107
TMEM108 TMEM109 TMEM115 TMEM116 TMEM117 TMEM119 TMEM120B TMEM121 TMEM123 TMEM126A TMEM126B TMEM127 TMEM128 TMEM131 TMEM131L TMEM132B TMEM132C TMEM132E-DT TMEM134 TMEM139 TMEM141 TMEM143 TMEM144 TMEM150A TMEM151A
TMEM154 TMEM156 TMEM160 TMEM161A TMEM164 TMEM165 TMEM168 TMEM17 TMEM170B TMEM171 TMEM176A TMEM176B TMEM177 TMEM18 TMEM181 TMEM184B TMEM184C TMEM192 TMEM196 TMEM200A TMEM200C TMEM202 TMEM205 TMEM208 TMEM212
TMEM215 TMEM218 TMEM222 TMEM229B TMEM230 TMEM231 TMEM232 TMEM233 TMEM235 TMEM237 TMEM243 TMEM244 TMEM245 TMEM248 TMEM25 TMEM252 TMEM254 TMEM255B TMEM258 TMEM259 TMEM26 TMEM263 TMEM266 TMEM268 TMEM35B
TMEM38A TMEM38B TMEM39A TMEM39B TMEM40 TMEM41A TMEM41B TMEM44 TMEM45A TMEM45B TMEM47 TMEM50B TMEM51 TMEM51-AS2 TMEM52 TMEM52B TMEM59L TMEM61 TMEM62 TMEM63C TMEM65 TMEM67 TMEM68 TMEM69 TMEM70
TMEM74 TMEM79 TMEM87A TMEM87B TMEM88 TMEM8B TMEM9 TMEM94 TMEM97 TMEM98 TMEM9B TMF1 TMIE TMIGD1 TMOD3 TMPO TMPPE TMPRSS11B TMPRSS11E TMPRSS11F TMPRSS12 TMPRSS15 TMPRSS3 TMPRSS7 TMSB4X
TMTC1 TMTC2 TMTC3 TMTC4 TMUB1 TMUB2 TMX1 TMX2 TMX3 TMX4 TNC TNFAIP3 TNFAIP6 TNFAIP8 TNFRSF10A TNFRSF10B TNFRSF10C TNFRSF11A TNFRSF11B TNFRSF12A TNFRSF13B TNFRSF13C TNFRSF14 TNFRSF17 TNFRSF19
TNFRSF1A TNFRSF1B TNFRSF21 TNFRSF8 TNFRSF9 TNFSF10 TNFSF12 TNFSF13B TNFSF14 TNFSF15 TNFSF18 TNFSF4 TNFSF9 TNIK TNIP1 TNIP2 TNIP3 TNK2 TNKS TNMD TNN TNNC1 TNNI1 TNPO1 TNPO2
TNPO3 TNR TNRC18 TNRC6A TNS1 TNS3 TNS4 TOB1 TOB2 TOGARAM2 TOLLIP TOM1 TOM1L1 TOM1L2 TOMM20 TOMM20L TOMM22 TOMM40 TOMM5 TOMM6 TOMM70 TOP1 TOP1MT TOP2A TOP2B
TOP3A TOP6BL TOPAZ1 TOPBP1 TOPORS TOR1A TOR1AIP1 TOR1B TOR3A TOR4A TOX TOX3 TOX4 TP53 TP53AIP1 TP53BP1 TP53BP2 TP53I11 TP53I13 TP53I3 TP53INP1 TP53RK TP53TG3C TP63 TP73
TPBG TPCN2 TPD52 TPD52L1 TPD52L2 TPD52L3 TPGS2 TPH1 TPH2 TPI1 TPK1 TPM1 TPM3 TPM4 TPP2 TPPP TPPP2 TPPP3 TPR TPRA1 TPRG1 TPRKB TPRN TPRX1 TPSAB1
TPSD1 TPST1 TPT1 TPX2 TRA2B TRABD TRABD2A TRADD TRAF1 TRAF2 TRAF3IP2 TRAF3IP3 TRAF4 TRAF5 TRAF6 TRAF7 TRAFD1 TRAIP TRAK1 TRAK2 TRAM1 TRAM1L1 TRAM2 TRANK1 TRAP1
TRAPPC1 TRAPPC11 TRAPPC12 TRAPPC14 TRAPPC2 TRAPPC2L TRAPPC3 TRAPPC4 TRAPPC5 TRAPPC6A TRAPPC6B TRAPPC8 TRAPPC9 TRARG1 TRDMT1 TRDN TREM2 TREML2 TREML4 TRERF1 TREX1 TRH TRIAP1 TRIB2 TRIB3
TRIM11 TRIM13 TRIM14 TRIM17 TRIM2 TRIM21 TRIM22 TRIM23 TRIM25 TRIM28 TRIM29 TRIM3 TRIM32 TRIM33 TRIM35 TRIM37 TRIM38 TRIM41 TRIM42 TRIM43 TRIM44 TRIM46 TRIM47 TRIM49C TRIM5
TRIM50 TRIM52 TRIM54 TRIM56 TRIM58 TRIM60 TRIM61 TRIM64C TRIM65 TRIM66 TRIM67 TRIM68 TRIM69 TRIM7 TRIM71 TRIM73 TRIM8 TRIML2 TRIO TRIOBP TRIP11 TRIP12 TRIP13 TRIP4 TRIP6
TRIR TRMO TRMT1 TRMT10A TRMT10B TRMT10C TRMT112 TRMT2A TRMT2B TRMT5 TRMT6 TRMT61B TRMT9B TRMU TRNAU1AP TRNT1 TRO TROAP TRPA1 TRPC1 TRPC4AP TRPC7 TRPM1 TRPM2 TRPM4
TRPM5 TRPM6 TRPM7 TRPM8 TRPT1 TRPV2 TRRAP TRUB1 TSACC TSC1 TSC2 TSC22D1 TSC22D2 TSC22D3 TSC22D4 TSEN15 TSEN2 TSEN34 TSEN54 TSFM TSG101 TSGA10 TSHR TSHZ1 TSHZ2
TSHZ3 TSKS TSLIG2 TSLIG3A TSLIG3B TSLIG3C TSNAX TSNAXIP1 TSPAN1 TSPAN12 TSPAN13 TSPAN14 TSPAN15 TSPAN16 TSPAN19 TSPAN3 TSPAN31 TSPAN32 TSPAN4 TSPAN6 TSPAN8 TSPAN9 TSPEAR TSPO TSPOAP1
TSPYL1 TSPYL2 TSPYL4 TSR1 TSR2 TSR3 TSSC4 TST TSTD1 TSTD2 TTBK2 TTC1 TTC12 TTC14 TTC16 TTC19 TTC21A TTC21B TTC22 TTC23 TTC23L TTC24 TTC27 TTC3 TTC31
TTC32 TTC33 TTC39A TTC4 TTC5 TTC7A TTC7B TTC8 TTC9C TTF1 TTF2 TTI1 TTI2 TTK TTLL1 TTLL10 TTLL11 TTLL12 TTLL13 TTLL2 TTLL4 TTLL6 TTLL7 TTLL8 TTLL9
TTN TTPAL TTR TTYH1 TUBA1A TUBA1B TUBA1C TUBA3C TUBA3E TUBA4A TUBA8 TUBAL3 TUBB1 TUBB2A TUBB2B TUBB3 TUBB4A TUBB4B TUBB6 TUBB8 TUBD1 TUBE1 TUBG1 TUBG2 TUBGCP2
TUBGCP3 TUBGCP4 TUBGCP5 TUBGCP6 TUFM TUFT1 TULP2 TULP4 TUSC1 TUSC3 TUT1 TUT4 TUT7 TVP23A TWF1 TXK TXLNA TXLNB TXLNG TXN TXN2 TXNDC11 TXNDC12 TXNDC15 TXNDC16
TXNDC17 TXNDC5 TXNDC9 TXNIP TXNL1 TXNRD1 TXNRD2 TXNRD3 TYK2 TYMP TYMS TYMSOS TYSND1 TYW1 TYW2 TYW5 U2AF1 U2AF1L4 U2AF2 U2SURP UAP1L1 UBA1 UBA2 UBA3 UBA5
UBA52 UBA7 UBAC1 UBAC2 UBALD1 UBAP1 UBAP2 UBAP2L UBASH3B UBB UBC UBE2C UBE2D1 UBE2D2 UBE2D3 UBE2D4 UBE2E1 UBE2E2 UBE2E3 UBE2F UBE2G1 UBE2H UBE2I UBE2J1 UBE2K
UBE2L3 UBE2L6 UBE2M UBE2N UBE2NL UBE2QL1 UBE2S UBE2U UBE2V1 UBE2W UBE2Z UBE3A UBE3B UBE3D UBE4A UBE4B UBFD1 UBIAD1 UBL4A UBL4B UBL7 UBLCP1 UBOX5 UBQLN1 UBQLN2
UBQLNL UBR1 UBR2 UBR3 UBR4 UBR5 UBR7 UBTD1 UBTD2 UBTF UBXN1 UBXN10 UBXN4 UBXN6 UBXN7 UCHL3 UCHL5 UCK1 UCKL1 UCMA UCN UCN3 UCP1 UCP2 UCP3
UEVLD UFC1 UFL1 UFM1 UFSP1 UFSP2 UGDH UGGT1 UGGT2 UGT8 UHRF2 UIMC1 ULBP3 ULK2 ULK3 UMODL1-AS1 UMPS UNC13A UNC13C UNC45A UNC50 UNC5B UNC5C UNC5CL UNC5D
UNC93A UNC93B1 UNG UNK UPF1 UPF3A UPF3B UPK1B UPK3B UPP1 UPRT UQCC1 UQCC2 UQCC3 UQCC4 UQCC6 UQCRB UQCRC1 UQCRC2 UQCRFS1 UQCRH UQCRQ URB1 URB2 URGCP
URM1 UROC1 UROD UROS USB1 USE1 USF1 USF3 USH1C USH1G USO1 USP1 USP10 USP11 USP12 USP13 USP14 USP16 USP17L10 USP17L13 USP17L15 USP17L18 USP17L2 USP17L20 USP17L21
USP18 USP20 USP21 USP22 USP24 USP25 USP28 USP30 USP31 USP32 USP33 USP34 USP36 USP37 USP40 USP42 USP43 USP44 USP45 USP46 USP47 USP48 USP49 USP5 USP50
USP53 USP54 USP6NL USP7 USP9X USPL1 UST UTP11 UTP14A UTP14C UTP18 UTP23 UTP25 UTP3 UTP4 UTP6 UTRN UTS2 UTS2B UTY UVSSA UXS1 UXT VAMP5 VAMP7
VAMP8 VANGL1 VAPA VAPB VASH1 VASH2 VASP VAT1 VAV1 VAV2 VAV3 VBP1 VCAM1 VCAN VCF1 VCF2 VCL VCP VCPKMT VDAC1 VDAC2 VEGFA VEGFD VENTX VEPH1
VEZF1 VEZT VGLL3 VGLL4 VIM VIP VIPAS39 VIPR1 VIRMA VIT VKORC1 VKORC1L1 VLDLR VMA22 VMO1 VMP1 VNN3P VPREB1 VPS13A VPS13B VPS13C VPS16 VPS18 VPS25 VPS26A
VPS26C VPS28 VPS29 VPS33A VPS33B VPS35 VPS35L VPS36 VPS37A VPS37B VPS37C VPS41 VPS45 VPS4A VPS4B VPS50 VPS51 VPS53 VPS9D1 VRK1 VRK2 VRK3 VRTN VSIG1 VSIG2
VSIG4 VSIG8 VSIR VSTM2A VSTM2L VSTM4 VSX2 VTCN1 VTI1A VTI1B VWA1 VWA2 VWA3A VWA5A VWA5B1 VWA5B2 VWA8 VWC2 VWCE VWF VXN WAC WAPL WARS1 WAS
WASF1 WASF2 WASF3 WASH4P WASHC2A WASHC3 WASHC4 WASHC5 WASL WBP1 WBP11 WBP1L WBP2 WBP2NL WBP4 WDCP WDFY1 WDFY3 WDFY4 WDHD1 WDPCP WDR1 WDR11 WDR12 WDR13
WDR18 WDR19 WDR20 WDR24 WDR25 WDR26 WDR3 WDR31 WDR33 WDR35 WDR36 WDR37 WDR41 WDR44 WDR45 WDR45B WDR46 WDR47 WDR48 WDR53 WDR54 WDR55 WDR59 WDR5B WDR6
WDR62 WDR7 WDR70 WDR72 WDR73 WDR75 WDR77 WDR81 WDR83 WDR87 WDR88 WDR89 WDR90 WDR91 WDR93 WDTC1 WEE1 WEE2 WFDC1 WFDC2 WFDC3 WFDC5 WFDC8 WFDC9 WFIKKN1
WFIKKN2 WFS1 WHAMM WHRN WIF1 WIPF2 WIPF3 WIPI1 WIZ WNK2 WNK4 WNT10A WNT10B WNT16 WNT2 WNT4 WNT7A WNT7B WNT9A WRAP53 WRAP73 WRN WRNIP1 WSB1 WSB2
WSCD1 WSCD2 WTAP WWC1 WWC2 WWOX WWP1 WWP2 WWTR1 XAGE2 XAGE3 XAGE5 XBP1 XG XIAP XIRP2 XK XKR3 XKR4 XKR6 XKRX XPA XPC XPNPEP1 XPNPEP2
XPO1 XPO5 XPO6 XPOT XRCC1 XRCC4 XRCC5 XRCC6 XRN1 XRN2 XYLB XYLT1 YAE1 YAF2 YAP1 YARS1 YARS2 YBEY YBX1 YBX3 YES1 YG018 YI025 YI029 YIF1A
YIF1B YIPF1 YIPF2 YIPF3 YIPF4 YIPF6 YIPF7 YJU2 YJU2B YK004 YK019 YKT6 YLPM1 YO026 YOD1 YP010 YP021 YPEL1 YPEL2 YPEL3 YPEL4 YPEL5 YQ037 YRDC YS003
YS045 YT011 YTHDC1 YTHDF2 YWHAB YWHAE YWHAG YWHAH YWHAQ YWHAZ YY1 YY1AP1 YY2 ZAP70 ZAR1L ZBED11 ZBED2 ZBED3 ZBED4 ZBED5 ZBED8 ZBED8L ZBTB1 ZBTB10 ZBTB11
ZBTB14 ZBTB17 ZBTB2 ZBTB21 ZBTB25 ZBTB26 ZBTB3 ZBTB33 ZBTB34 ZBTB35 ZBTB37 ZBTB38 ZBTB39 ZBTB4 ZBTB41 ZBTB42 ZBTB44 ZBTB45 ZBTB46 ZBTB5 ZBTB6 ZBTB7A ZBTB7B ZBTB8A ZC2HC1A
ZC2HC1B ZC2HC1C ZC3H10 ZC3H11A ZC3H11D ZC3H12A ZC3H12B ZC3H12C ZC3H12D ZC3H13 ZC3H14 ZC3H15 ZC3H18 ZC3H3 ZC3H4 ZC3H6 ZC3H7B ZC3H8 ZC3HAV1 ZC3HC1 ZC4H2 ZCCHC10 ZCCHC2 ZCCHC24 ZCCHC4
ZCCHC7 ZCCHC8 ZCCHC9 ZCWPW1 ZCWPW2 ZDBF2 ZDHHC1 ZDHHC12 ZDHHC15 ZDHHC18 ZDHHC20 ZDHHC23 ZDHHC24 ZDHHC3 ZDHHC5 ZDHHC6 ZDHHC7 ZDHHC8 ZDHHC9 ZEB1 ZER1 ZFAND1 ZFAND2A ZFAND2B ZFAND5
ZFAND6 ZFC3H1 ZFHX2 ZFHX3 ZFHX4 ZFP14 ZFP28 ZFP3 ZFP30 ZFP36 ZFP36L1 ZFP36L2 ZFP41 ZFP42 ZFP69B ZFP90 ZFPL1 ZFPM1 ZFPM2 ZFR ZFR2 ZFTRAF1 ZFX ZFY ZFYVE1
ZFYVE16 ZFYVE19 ZFYVE26 ZFYVE27 ZGLP1 ZGPAT ZHX2 ZHX3 ZIC3 ZIK1 ZKSCAN1 ZKSCAN2 ZKSCAN3 ZKSCAN4 ZKSCAN5 ZKSCAN7 ZKSCAN8 ZMAT2 ZMAT5 ZMIZ1 ZMIZ2 ZMPSTE24 ZMYM2 ZMYM3 ZMYM4
ZMYM5 ZMYND10 ZMYND11 ZMYND19 ZMYND8 ZNF106 ZNF114 ZNF121 ZNF124 ZNF132 ZNF134 ZNF135 ZNF140 ZNF142 ZNF146 ZNF148 ZNF155 ZNF157 ZNF16 ZNF160 ZNF165 ZNF169 ZNF174 ZNF18 ZNF180
ZNF184 ZNF185 ZNF189 ZNF19 ZNF195 ZNF2 ZNF20 ZNF200 ZNF207 ZNF211 ZNF213 ZNF217 ZNF219 ZNF22 ZNF226 ZNF227 ZNF23 ZNF232 ZNF233 ZNF235 ZNF24 ZNF248 ZNF25 ZNF250 ZNF251
ZNF263 ZNF266 ZNF267 ZNF268 ZNF274 ZNF275 ZNF276 ZNF280A ZNF280B ZNF280C ZNF280D ZNF282 ZNF287 ZNF296 ZNF3 ZNF30 ZNF300 ZNF304 ZNF318 ZNF320 ZNF322 ZNF326 ZNF329 ZNF333 ZNF33A
ZNF33B ZNF34 ZNF341 ZNF343 ZNF345 ZNF346 ZNF347 ZNF354A ZNF354B ZNF354C ZNF362 ZNF366 ZNF367 ZNF37A ZNF382 ZNF383 ZNF384 ZNF385D ZNF391 ZNF397 ZNF407 ZNF410 ZNF414 ZNF415 ZNF417
ZNF419 ZNF420 ZNF426 ZNF428 ZNF436 ZNF438 ZNF439 ZNF44 ZNF440 ZNF442 ZNF443 ZNF444 ZNF445 ZNF446 ZNF45 ZNF451 ZNF454 ZNF460 ZNF462 ZNF467 ZNF470 ZNF471 ZNF473 ZNF474 ZNF48
ZNF480 ZNF484 ZNF485 ZNF487 ZNF488 ZNF490 ZNF496 ZNF497 ZNF500 ZNF501 ZNF502 ZNF503 ZNF507 ZNF511 ZNF512 ZNF512B ZNF513 ZNF514 ZNF516 ZNF518B ZNF521 ZNF524 ZNF526 ZNF527 ZNF529
ZNF530 ZNF532 ZNF540 ZNF541 ZNF543 ZNF544 ZNF546 ZNF547 ZNF548 ZNF549 ZNF550 ZNF555 ZNF557 ZNF558 ZNF559 ZNF561 ZNF562 ZNF565 ZNF566 ZNF567 ZNF569 ZNF570 ZNF572 ZNF573 ZNF574
ZNF575 ZNF577 ZNF579 ZNF580 ZNF581 ZNF582 ZNF583 ZNF584 ZNF586 ZNF587 ZNF589 ZNF592 ZNF593 ZNF596 ZNF598 ZNF599 ZNF605 ZNF607 ZNF609 ZNF610 ZNF613 ZNF614 ZNF615 ZNF618 ZNF619
ZNF620 ZNF622 ZNF623 ZNF624 ZNF626 ZNF627 ZNF628 ZNF638 ZNF639 ZNF641 ZNF644 ZNF646 ZNF649 ZNF653 ZNF654 ZNF655 ZNF66 ZNF660 ZNF662 ZNF665 ZNF667 ZNF668 ZNF669 ZNF670 ZNF672
ZNF677 ZNF682 ZNF683 ZNF684 ZNF687 ZNF688 ZNF689 ZNF69 ZNF691 ZNF695 ZNF696 ZNF699 ZNF7 ZNF70 ZNF700 ZNF701 ZNF703 ZNF704 ZNF707 ZNF709 ZNF71 ZNF710 ZNF711 ZNF74 ZNF740
ZNF749 ZNF750 ZNF75A ZNF75D ZNF76 ZNF763 ZNF766 ZNF768 ZNF773 ZNF774 ZNF776 ZNF777 ZNF778 ZNF780A ZNF780B ZNF781 ZNF782 ZNF783 ZNF784 ZNF787 ZNF789 ZNF79 ZNF790 ZNF791 ZNF792
ZNF793 ZNF799 ZNF8 ZNF80 ZNF800 ZNF804A ZNF804B ZNF805 ZNF81 ZNF812P ZNF813 ZNF816 ZNF827 ZNF83 ZNF830 ZNF831 ZNF835 ZNF837 ZNF839 ZNF84 ZNF844 ZNF846 ZNF85 ZNF852 ZNF860
ZNF891 ZNF90 ZNFX1 ZNG1A ZNG1B ZNG1E ZNG1F ZNHIT1 ZNHIT3 ZNHIT6 ZNRD2 ZNRF1 ZNRF3 ZP1 ZP2 ZP4 ZPR1 ZRANB1 ZRANB2 ZRANB3 ZSCAN12 ZSCAN16 ZSCAN18 ZSCAN2 ZSCAN20
ZSCAN22 ZSCAN23 ZSCAN25 ZSCAN29 ZSCAN30 ZSCAN31 ZSCAN4 ZSCAN5A ZSCAN5B ZSCAN5C ZSCAN9 ZSWIM1 ZSWIM2 ZSWIM3 ZSWIM6 ZSWIM7 ZSWIM8 ZUP1 ZW10 ZWILCH ZWINT ZXDA ZXDB ZXDC ZYG11A
ZYX
